Organism: Homo sapiens
Source: Biocyc, Enrichment Map gene sets

Genes (3):
MAT1A, MAT2A, MAT2B

Pathway: S-adenosyl-L-methionine biosynthesis
Identifier: SAM-PWY
